# TG(18:3(6Z,9Z,12Z)/18:0/20:5(5Z,8Z,11Z,14Z,17Z))

Organism: Homo sapiens
Source: Harmonizome dataset HMDB Metabolites of Enzymes
Set type: metabolite
Association: protein-metabolite associations by manual literature curation
Measurement: association by literature curation

Genes (34):
- APOA1 (apolipoprotein A1)
- APOA4 (apolipoprotein A4)
- APOA5 (apolipoprotein A5)
- APOB (apolipoprotein B)
- APOC3 (apolipoprotein C3)
- APOE (apolipoprotein E)
- CD36 (CD36 molecule (CD36 blood group))
- CEL (carboxyl ester lipase)
- CES1 (carboxylesterase 1)
- CETP (cholesteryl ester transfer protein)
- CPT1A (carnitine palmitoyltransferase 1A)
- CPT1B (carnitine palmitoyltransferase 1B)
- CPT2 (carnitine palmitoyltransferase 2)
- DGAT1 (diacylglycerol O-acyltransferase 1)
- DGAT2 (diacylglycerol O-acyltransferase 2)
- LIPA (lipase A, lysosomal acid type)
- LIPC (lipase C, hepatic type)
- LIPE (lipase E, hormone sensitive type)
- LIPF (lipase F, gastric type)
- LIPG (lipase G, endothelial type)
- LPL (lipoprotein lipase)
- MGLL (monoglyceride lipase)
- MOGAT1 (monoacylglycerol O-acyltransferase 1)
- MOGAT2 (monoacylglycerol O-acyltransferase 2)
- MOGAT3 (monoacylglycerol O-acyltransferase 3)
- MTTP (microsomal triglyceride transfer protein)
- P4HB (prolyl 4-hydroxylase subunit beta)
- PLB1 (phospholipase B1)
- PNLIP (pancreatic lipase)
- PNLIPRP1 (pancreatic lipase related protein 1)
- PNLIPRP2 (pancreatic lipase related protein 2 (gene/pseudogene))
- PNPLA3 (patatin like domain 3, 1-acylglycerol-3-phosphate O-acyltransferase)
- PNPLA4 (patatin like domain 4, phospholipase and triacylglycerol lipase)
- SLC27A1 (solute carrier family 27 member 1)

Link: http://www.hmdb.ca/metabolites/HMDB52897
